Organism: Homo sapiens
Source: miEAA, NPInter precursor

microRNAs (2):
- hsa-mir-222
- hsa-mir-6766

microRNA set: NONHSAG002561
